Cell type: CD133 huh7, Liver
Species: Homo sapiens
Database: singleCellBase
Papers: Single-cell analysis reveals cancer stem cell heterogeneity in hepatocellular carcinoma
Tissue: Liver

Markers, PMID 29315726 (3):
CD24, EPCAM, PROM1
